High density lipoprotein measurement
Homo sapiens, Enrichr library DisGeNET

Set type: genes associated with a disease
Resource: https://www.disgenet.org

Genes (323):
MARCHF8, ABCA1, ABCA8, ABCC2, ABCC4, ABCC5, ABCG4, ACADS, ACAN, ACHE, ADAMTS6, ADGRD1, ADRA1A, ADRB3, AFF1, AFF2, AGT, AKR1B10, ALMS1, ALOX5AP, ANGPTL4, ANGPTL8, ANP32A, AOC1, APOA5,
APOB, APOC1, APOC3, APOC4, APOC4-APOC2, APOE, APP, ARG1, ARHGAP6, ARL15, ARMC6, ARNT, ARRB1, ATG7, ATM, ATP1A2, ATP2A2, ATP2B1, ATP6V1B1, ATP6V1B1-AS1, BAG4, BAZ1B, BCL3, BCL7B, BMPR2,
BTBD1, BUD13, C1orf220, CABIN1, CACNA1C, CADM1, CAPN5, CARMIL2, CASP9, CCND3, CD163, CD22, CD300LG, CD36, CD44, CDKAL1, CDKN2A, CEBPB, CELSR2, CEP164, CERT1, CETP, CHURC1-FNTB, CLOCK, CMIP,
COBLL1, COL4A1, COMT, COPB1, CORIN, CORO1C, CPNE4, CPS1, CRKL, CTH, CUBN, CYP27A1, CYP2B6, DBH, DDB2, DGAT2, DHCR7, DLG3, DNAJC13, DOCK6, DPEP2, DPEP3, DYM, EDN3, EIF2A,
ESR1, ESR2, EVC, F2, F2RL1, F5, F7, FADS1, FADS2, FAF1, FAM13A, FANCM, FBXL9P, FDFT1, FMN2, FPR3, FTO, GABBR2, GALNT2, GAS7, GCH1, GCKR, GCOM1, GNAI2, GPAM,
GSK3B, GSTO2, HECTD4, HGF, HMBS, HMOX1, HNF1B, HNF4A, HPGDS, HYOU1, ICAM1, IGF1, IL10RA, IL10RB, IL15, IL17RB, IL1RAPL1, IL1RN, IL2RB, IL6R, IL6ST, IRAK4, IRF3, ITPK1, JMJD1C,
KCTD10, KDF1, KDR, LCAT, LINC01679, LINC01819, LIPC, LIPC-AS1, LIPG, LMCD1-AS1, LPA, LPL, LRP1, LRP8, LYN, MACF1, MADD, MAML3, MAP2K6, MED23, MEFV, METTL25B, MGLL, MLXIPL, MMAB,
MMP13, MMP26, MMP3, MSR1, MSRA, MYBPC3, MYO1H, MYO5B, MYOCD, MYRF, MYZAP, NAMPT, NCAM1, NCAN, NCOR1, NECTIN2, NFATC3, NFKB1, NOD1, NOL3, NOS1, NOS1AP, NOS2, NOTCH3, NPC1,
NR1H3, NR1I2, NR3C1, NRG1, NRG3, NTNG1, NUP93, NUTF2, OMP, OSBP2, P2RX3, P2RY2, PABPC4, PCCB, PCNX3, PDE2A, PDE3A, PDGFC, PDGFD, PDXP, PEPD, PER3, PGR, PGS1, PIK3CA,
PLA2G15, PLAUR, PLCD4, PLCG1, PLCL1, PLTP, POLK, POLR3A, POU2F3, PPARA, PPARD, PPARG, PRKAG2, PRKAR2A, PSKH1, PSMB10, PTEN, R3HDM2, RANBP10, RBM5, REN, RIPK1, RIPOR1, RORA, RPS24,
RSPO3, RXRA, SBNO1, SCARB1, SELP, SEMA3C, SEMA5B, SERP1, SETD2, SGCD, SIDT2, SIK3, SKA1, SLC12A3, SLC12A4, SLC16A1, SLC1A7, SLC25A42, SLC2A5, SLC30A3, SLC39A8, SLC6A4, SMAD4, SMPD3, SNHG22,
SNX13, SOCS6, SORCS1, SOX6, SPON1, SRGAP2, STAB1, STAG1, STARD13, STARD3, STARD9, SUGP1, SUGP2, SYN1, SYN3, TBL2, TCF7L2, TGFBR1, THOC5, TIMP3, TIRAP, TLR1, TMEM117, TMEM258, TNFSF11,
TNNC2, TOMM40, TP53, TRAF2, TRDMT1, TRH, TRPS1, TTC39B, TYMS, UBC, UBE2L3, UBE3B, VCL, VIL1, VPS11, WNT2B, WTAPP1, ZCCHC8, ZFAND5, ZFHX3, ZNF335, ZNF664, ZPR1
